Gene list: MP_SMALL_ECTOPLACENTAL_CONE
Species: Mus musculus
Database: MSigDB 2026.2.Mm, Mammalian Phenotype Ontology
Description: reduced size of the thickened trophoblast of the blastocyst in rodents that becomes the fetal portion of the placenta
Exact source: MP:0002584

Members (13):
Bptf, Chm, Gnpnat1, Hand1, Mtor, Nf2, Nodal, Pnpla6, Rtel1, Smad4, Tfap2c, Tfdp1, Thbd
